Methane iModulon
Bradyrhizobium diazoefficiens USDA 110, iModulonDB, dataset modulome

Regulator: Methane
Function: Methane oxidation 
Category: Carbon
Method: independent component analysis of an RNA expression compendium
Expression variance explained: 0.18%

Member genes:
- bll0046
- bsr8213
- blr3682
- blr3683
- blr3681
- blr3678
- blr3679
- blr3675
- blr7489
- blr3677
- blr3680
- blr7490
- blr7491
- blr7488
